Organism: Mus musculus
Source: DoRothEA, low-confidence levels D and E
Confidence scale: A (highest, curated) to E (lowest, predicted from motifs or co-expression)

Confidence E, negative mode of regulation (502):
Mtg2, Cwf19l1, Isy1, Pisd, Nom1, Lrrc47, Ceacam5, Wdr37, Ctdsp1, Usp42, Ap5b1, Lrrc41, Mafb, Zfp398, Ddx20, Dazap1, Drg2, Nlrp12, Ceacam3, Wdr81, Slc38a7, Smarcd1, Def8, Asb13, Ncoa5,
Men1, Fkrp, Prkab1, Dedd, Nmt1, Zfp286, Tecpr2, Zfp653, Ap2a1, Fxr2, Pnpla6, 1600014C10Rik, Spi1, Ceacam12, P2rx5, Mapk7, Gmeb2, Ctdp1, Cd2bp2, Proser3, Cdc25b, Fermt3, Ccdc71, Nol8, Sec61a2,
Hcls1, Mgrn1, Abcf3, Edc3, Bahd1, Clcn7, Ubald1, Klhl36, Timm50, Best1, Gcc1, Armc12, Mob3a, Zfp689, Ppp6r1, Dennd4b, Snx11, Cherp, Otud5, Fgd2, Ankrd13d, Slc29a3, Pck1, Elk1, Asb6,
Trim28, Fem1al, Usp3, Zc3h4, 1700102P08Rik, Commd5, Atg9a, Zfp128, Tmem222, Urgcp, Kmt2b, Tmem213, Frat2, B9d2, Ccdc174, Phrf1, Ip6k1, Csnk2a2, Slc38a10, Bloc1s4, Sirt7, Grk6, I830077J02Rik, Snap47, Tex264,
Srcap, Mms19, Krtcap2, Wdr55, Ephb4, Zc3h18, Slc39a13, Tor2a, Ppan, Zfp282, Suclg2, Lemd2, Chfr, Pogk, Prrc2a, Pcnx3, Rnps1, Ammecr1l, C2cd2l, Mcoln1, Stat5b, Sphk2, Tor1a, L3mbtl2, Jmjd4,
Ngdn, Terf2, Psg16, Kcne1, Ints5, Prr3, Pi4k2a, Man2b1, Arhgap27, Tbxas1, Ambra1, Khsrp, Zfp7, Phc2, Apmap, Zswim1, Brms1, Zbtb49, Eloa, Foxk2, Card6, Pycr2, Tsc22d4, Dffb, Stk35,
Smpd4, Irgq, Tbc1d10b, Entr1, Carm1, Gpat4, Srrt, Cnot11, Ceacam11, Mknk1, Retreg3, Rab35, Sh3bp5l, Map2k7, Ssh2, Nploc4, Tmub2, Zfp579, Htra2, Bud13, Slc12a9, Tango2, Cant1, Tmem201, Ddx51,
Faf2, Clptm1l, Taf8, Ripk1, Cpsf7, Akirin2, Ceacam14, Rfx2, Hps1, Wdr5, Mfsd12, Zfp446, Surf6, Mta2, Fhip1b, Zdhhc7, Rae1, Fut4, Psg22, Slc35f6, Bicra, Pygo2, Plekhm2, Brd2, Maml1,
Mmp25, Cactin, Kri1, Hcfc1, Psg18, Prcc, Ccar2, Ttc38, Fam222b, Polg, Scaf1, Ess2, Peg12, Cln3, Ltbr, Ankrd54, Gpn2, Wdr20, Sec16a, Bax, Tmem115, Zbtb34, Sgpl1, Gna11, Frat1,
Rnf25, Mepce, Phf12, Psg19, Kxd1, Zfp319, Ccnj, Zfp763, Sbf1, Txlna, Ubxn2b, Zfp764, Dok3, Bap1, Impdh1, Zfyve27, Ints15, Mllt1, Tmem150a, Top3a, Psg20, Plekhn1, H6pd, Ube2j2, Fem1a,
Nelfa, Ccdc137, Naif1, Rhbdd3, Zdhhc18, Map3k3, Nup62, Syde1, Mier2, Rbm17, Nol9, Nsun5, Ctu2, Phaf1, Msl1, Ubn1, Ap2a2, Letm1, Wdr20rt, Elavl1, Taok2, Pgs1, Prpf31, Dgcr8, Trim27,
Gtf2f1, Zbed4, Ccdc157, Rasgrp4, Rnf220, Nup50l, Dda1, Ms4a4a, Ddx23, Dbnl, Atg16l1, Bin2, Slc9a8, Dok1, Cyp20a1, Supt16, Tmem86b, Scamp4, Cdipt, Pfkfb4, Slc7a7, Rexo1, Syvn1, Fbrs, Map1s,
Nxf1, Alox5, Shkbp1, Eif2b4, Miip, Eif1ad, Ndor1, Kansl2, Kcnab2, Whamm, Slc66a1, Mon1b, Dot1l, Wipi2, Trp53rka, Slc5a6, Lingo3, Nrf1, Dhx30, Anapc7, Pcid2, Cdr2l, Lpcat1, Nadk, Kdm2a,
Psg25, Cnp, Cdk5r1, Git1, Mrgbp, Zfp212, Atxn7l3, Brd4, Ehmt1, Ctbp1, Zscan25, Gorasp1, Nup188, Mbd1, Scap, Senp3, Arrb2, Zswim8, Lin37, LTO1, Kctd5, Ap3d1, Sdf4, Sf1, Cramp1,
Csrnp2, Pus1, Wiz, Psg26, Plagl2, Gpr137, Tada2a, Zc3h3, Psg21, Edem2, Lrwd1, Aar2, Zfp646, Brd1, Plekhm1, Chmp7, Psg23, Nagpa, Stat6, Ilkap, Arih2, Egln2, Trp53rkb, Zfp574, Tmem236,
Kat8, Zfp263, Mtmr3, Ap1m1, Zscan22, Timm44, Xpo6, Sirt6, Prr14, Brpf1, Zfp316, Kctd2, Notch1, Ikbkg, Ythdf1, Polr3d, E2f6, Wrap73, Zfp558, Zfp92, Rmnd5b, Atg4d, Lrrc8a, Pias4, Mark2,
Zfp317, Psg28, Setd1b, Fbxl12, Dnajb12, Atp13a1, Zfp41, Gmip, Proser1, Tnip2, Spsb2, Strn4, Sesn2, Zfp764l1, Nqo2, Myd88, Tpst2, Psg17, Psg29, Minpp1, Zfp354a, Rbm10, Ccnd3, Hira, Crtc2,
Toe1, Abt1, Zfp202, Tet3, Rnf215, Tatdn2, Ptk2b, Znhit2, Pom121, Tpra1, Exosc2, Atg13, Colgalt1, N4bp1, Tbp, Psg27, Ceacam13, Gga3, Cfp, Stat5a, Trim11, Wdr83, Map6d1, Il17ra, Psen1,
Flot2, Zfp777, Zfp687, Mtch1, Capn15, Med26, Upf1, Rpp38, E2f4, Zfp786, Smarcd2, Fam193a, Stab1, Hspbap1, Zfp142, Timm29, Zfp865, Zc3h7b, Bet1l, Gemin4, Usp22, Ptdss2, Bloc1s3, Ranbp3, Plod3,
Zbtb7a, Ptcd1, Pdcd6, Dhx16, Lat2, Ankrd52, Zfp408, Rufy1, Gatd1, Sart3, Rgs19, Zbtb39, Slc36a1, G6pc1, Irf4, Trappc14, Qsox2, Pmpca, Tjap1, Nup50, Phkg2, Clk2, Was, Cc2d1b, Ap5z1,
Akap8, Tepsin

Transcription factor: Zfp746 (zinc finger protein 746)
